Organism: Homo sapiens
Source: ChEA3 tissue library, all tissues
Content: genes co-expressed with the factor in samples of this tissue

Co-expressed genes (300):
SIX6, TRBV15, MATN1, DDX43, PTS, TXNDC9, SLIRP, RP11-798K23.5, RP11-304C12.4, TAF9, CCER1, TAC3, TXNDC17, UBE2V2, PCDH8, CDK7, RTRAF, PSMB5, GTF2F2, UBE2B, HPF1, IGHV1OR15-1, RP11-294C11.4, TRAV12-1, YTHDF2,
SKP1, TOMM5, LSM3, HFM1, RP11-244E17.1, BGLAP, RPS6P7, C11orf58, CCNC, PFDN1, UBE2N, ASF1A, ENY2, SUMO1, LRR1, ESX1, TEX12, UTP11, NTM, SS18L2, PRDX3, MRPL47, PBDC1, CHMP5, CNIH4,
TRMT10C, COMMD2, EXOSC3, PPP1R12A, KRT18P40, GMNN, CHCHD1, EIF4E, SNRPF, MPHOSPH6, LTV1, RNF34, C19orf84, BAG4, SF3B6, BCCIP, PSMA5, HMGN1P28, C14orf119, VMA12, ZCCHC7, TFB2M, CDC26, RAN, UQCR10,
FTH1P22, PHAX, PSMA3, NOL10, MORF4L1, MIER1, LSM6, CTD-2510F5.6, PAK1IP1, PDCL3, CKS1B, AC118758.1, MOB4, ZNF845, PSMD14, POMP, RPF2, CUL5, SSB, PLRG1, GTF2A2, CYCS, MRPL36, NOC3L, VRK1,
PSMA2, HDIP1, POLR3G, PSMA4, TIMM8A, DPH3, DNAJA2, MAD2L1BP, SNRPA1, STRAP, LSM12, DNAJA1, EIF2S1, NIF3L1, EXOSC8, METTL5, ORMDL2, LIN7C, MMADHC, DCAF13, FYTTD1, SNRPG, CMC1, PAIP1, ATP6V1G1,
TIMM10, ABRACL, PPIAP31, GTPBP4, GLULP3, EEF1E1, SERF1A, MRPL3, CRIPTO3, DERL2, NOP10, FAM234B, BCAS2, KIF25, SRP19, OSTC, RPP30, KCNE2, LPCAT4, MYCBP, PDCD10, ZNF215, PSMG2, POP7, MRPL39,
TAF1B, PRPF40A, TIMM17A, RPL26L1, KHDC3L, CWC27, CFAP20DC, SRP9, GNL2, SSBP1, PSMC6, DENR, TBPL1, CIAPIN1, ILF2, PARK7, NDUFB4, SEC14L1P1, MAPK1IP1L, ATF1, ZNF93, KNSTRN, NAE1, ZSCAN12, DPPA5,
SEC61B, COPS8, TAF1A, PDCD5, BRIX1, RP11-640N20.6, CSNK1A1, MRPL50, SNRPE, SAP18, MAD2L1, SNRPN, TFAM, TRIAP1, VPS25, HINT1, SCNM1, RPL39L, H2AZ1, RSL24D1, ACYP2, RBX1, SPCS2, C1D, SNRPB2,
IMMP1L, SLC16A12, PDZD7, ERCC6L, HAUS1, RP11-355K23B.1, TTC1, DNTTIP2, COX17, C6orf62, NDUFAF4, FGGY, NDUFB6, TDP1, UBE2D3, AK6, MIS18A, ELOC, BZW1, ATP5PF, MRPL14, SPCS1, RCHY1, COPS3, PSMC2,
MRPS18C, MRPL42, THYN1, MRPL13, EXOSC7, SRSF7, TOMM22, COXFA4, MRPL44, UBE2G1, HMGB3, AP002884.2, MTHFS, NOP16, SBNO1, TRAPPC13, ATP5PB, IGLL3P, BRMS1L, ZWILCH, TATDN1, L1TD1, NANP, CHAC2, GLMN,
ZNF579, ZNF597, LCMT1, ZSCAN5B, PSMB2, KRR1, TIMM23, RO60, COA6, CH17-140K24.8, G2E3, OOEP, EIF1B, TPRKB, GTF3C6, QTRT2, CBR4, HSPD1P3, LSM5, SRSF6, MRPL22, MTND5P2, CENPW, GPBP1, CCNB1,
ERG28, SUMO2, TIMCC, PRAMEF17, MRPS7, TMEM260, PRAMEF4, MBD3L2, COA4, AKAP7, PROX1, CTC-470C15.1, MBIP, SDHAF3, MRPL32, SMN1, BET1, NDUFC1, OSER1, RPL36A-HNRNPH2, TMEM126B, H1-1, CIAO2A, CTC-421K24.1, LSM1

Transcription factor: THAP1 (THAP domain containing 1)
